Organism: Sus scrofa
Source: Gene Ontology annotations
Aspect: molecular function
Evidence codes: IEA electronic annotation; ISS sequence or structural similarity

Genes annotated directly (1):
- GPI: enables, ISS; IEA

GO term: glucose-6-phosphate 1-epimerase activity
Catalysis of the reaction: alpha-D-glucose 6-phosphate = beta-D-glucose 6-phosphate.
Identifier: GO:0047938
Synonyms: glucose-6 phosphate 1-epimerase activity
Parent terms: is a racemase and epimerase activity, acting on carbohydrates and derivatives
